# AP-3 adaptor complex

Organism: Aspergillus nidulans FGSC A4
Source: Gene Ontology annotations
Aspect: cellular component
Evidence codes: IBA biological aspect of ancestor; IEA electronic annotation

A heterotetrameric AP-type membrane coat adaptor complex that consists of beta3, delta, mu3 and sigma3 subunits and is found associated with endosomal membranes. AP-3 does not appear to associate with clathrin in all organisms. In at least humans, the AP-3 complex can be heterogeneric due to the existence of multiple subunit isoforms encoded by different genes (beta3A and beta3B, mu3A and mu3B, and sigma3A and sigma3B).

Genes annotated directly (3):
- ANIA_08291 (putative AP-3 complex subunit delta): part of, IBA; IEA
- ANIA_00165 (AP-3 complex subunit beta): part of, IBA; IEA
- ANIA_05641 (putative AP-3 adaptor complex subunit mu): part of, IBA

Identifier: GO:0030123
Parent terms: is a AP-type membrane coat adaptor complex
